Organism: Drosophila melanogaster
Source: Alliance of Genome Resources curated wild-type expression

Genes expressed here (5):
- Act79B (Actin 79B): (adult stage, in situ reporter) PMID:2499492
- dsx (doublesex): (adult stage, in situ reporter) PMID:20454565; (adult stage, in situ reporter) PMID:20305646
- js (jiangshi): (adult stage, in situ reporter) PMID:35595239
- Poxn (Pox neuro): (pupal stage P6, in situ reporter) PMID:12421707
- unc-4 (unc-4): (adult stage, in situ reporter) PMID:32216875

Further genes annotated to more specific terms (3):
elav fru NaCP60E

Structure: male genitalia
Set of internal and external structures originating from segments 8-9, that makes up the genital apparatus (Rice et al., 2019). It develops from the male genital disc (Rice et al., 2019).
Identifier: FBbt:00004828
Parent terms: is a genitalia; is a male-specific anatomical entity; part of male terminalia
Child terms with annotated genes: epandrium (2); phallic sclerite (4)
